intermediate filament organization (GO:0045109)
Mus musculus, miEAA, GO Annotations indirect mature

microRNAs (41):
mmu-miR-223-3p, mmu-miR-128-3p, mmu-miR-410-3p, mmu-miR-669o-3p, mmu-miR-9-5p, mmu-miR-344e-3p, mmu-miR-425-5p, mmu-miR-297a-5p, mmu-miR-466f-3p, mmu-miR-3078-5p, mmu-miR-31-5p, mmu-miR-329-3p, mmu-miR-19b-3p, mmu-miR-466m-3p, mmu-miR-340-5p, mmu-miR-541-5p, mmu-miR-126a-5p, mmu-miR-17-5p, mmu-miR-466o-3p, mmu-miR-669a-3-3p, mmu-miR-1264-3p, mmu-miR-1912-3p, mmu-miR-363-5p, mmu-miR-742-3p, mmu-miR-181a-5p,
mmu-miR-344d-3p, mmu-miR-24-3p, mmu-miR-210-3p, mmu-miR-3085-3p, mmu-miR-466l-3p, mmu-miR-466i-3p, mmu-miR-301b-3p, mmu-miR-129-1-3p, mmu-miR-568, mmu-miR-324-3p, mmu-miR-362-3p, mmu-miR-129-2-3p, mmu-miR-149-5p, mmu-miR-669a-3p, mmu-miR-129-5p, mmu-miR-3064-5p
